Organism: Homo sapiens
Source: Enrichr library Virus-Host PPI P-HIPSTer 2020
Set type: human proteins that interact, or are predicted to interact, with a virus or viral protein
Resource: http://phipster.org/

Genes (34):
- ARHGEF4 (Rho guanine nucleotide exchange factor 4)
- B2M (beta-2-microglobulin)
- BRCA1 (BRCA1 DNA repair associated)
- CCNB1 (cyclin B1)
- CD8A (CD8 subunit alpha)
- EGFR (epidermal growth factor receptor)
- ELAVL1 (ELAV like RNA binding protein 1)
- ESR1 (estrogen receptor 1)
- EZR (ezrin)
- FN1 (fibronectin 1)
- GRB2 (growth factor receptor bound protein 2)
- GSTP1 (glutathione S-transferase pi 1)
- ITGA4 (integrin subunit alpha 4)
- MSN (moesin)
- PCBP2 (poly(rC) binding protein 2)
- PFAS (phosphoribosylformylglycinamidine synthase)
- RAD23B (RAD23 nucleotide excision repair protein B)
- RB1 (RB transcriptional corepressor 1)
- RBL1 (RB transcriptional corepressor like 1)
- RBL2 (RB transcriptional corepressor like 2)
- SRC (SRC proto-oncogene, non-receptor tyrosine kinase)
- STAT1 (signal transducer and activator of transcription 1)
- STAT3 (signal transducer and activator of transcription 3)
- SUMO1 (small ubiquitin like modifier 1)
- SUMO2 (small ubiquitin like modifier 2)
- TARS1 (threonyl-tRNA synthetase 1)
- TP53 (tumor protein p53)
- TRIM28 (tripartite motif containing 28)
- TUBB (tubulin beta class I)
- TXN (thioredoxin)
- UBC (ubiquitin C)
- UBD (ubiquitin like modifier D)
- VARS1 (valyl-tRNA synthetase 1)
- VCAM1 (vascular cell adhesion molecule 1)

Set: Mupapillomavirus 1 E7 protein (gene: E7)
